microRNA set: UAACCUG
Species: Mus musculus
Database: miEAA, miRBase Seed family mature

microRNAs (1):
mmu-miR-7218-3p
